Organism: Mus musculus
Source: MSigDB 2026.2.Mm, Mammalian Phenotype Ontology

Members (9):
- Ube3b (ubiquitin protein ligase E3B)
- Abcc6 (ATP-binding cassette, sub-family C member 6)
- Cx3cr1 (C-X3-C motif chemokine receptor 1)
- Tub (TUB bipartite transcription factor)
- Ppt1 (palmitoyl-protein thioesterase 1)
- Ccl2 (C-C motif chemokine ligand 2)
- Enpp1 (ectonucleotide pyrophosphatase/phosphodiesterase 1)
- Ccr2 (C-C motif chemokine receptor 2)
- Cyp4v3 (cytochrome P450, family 4, subfamily v, polypeptide 3)

Gene set: MP_RETINA_DEPOSITS
abnormal accumulation of material on the retina
Exact source: MP:0006187
